Organism: Aspergillus nidulans FGSC A4
Source: Gene Ontology annotations
Aspect: biological process
Evidence codes: IBA biological aspect of ancestor; IEA electronic annotation

Genes annotated directly (1):
- pex12 (ubiquitin-protein ligase peroxin 12): involved in, IBA; IEA

Genes annotated directly: involved in, IEA (8):
ANIA_02281, ANIA_04056, ANIA_08023, ANIA_08874, pex1, pex10, snf4, snf7

Genes annotated directly: involved in, IBA (4):
ANIA_01014 ANIA_05113 ANIA_05692 pxa1

Further genes annotated to more specific terms (23):
- ANIA_10215 (uncharacterized protein)
- ANIA_05428 (PEX11 domain protein)
- ANIA_05327 (dynamin family protein)
- kfsA (protein kfsA)
- pex7 (protein pexG)
- mdv1 (protein mdv1)
- ANIA_01322 (putative dynamin family GTPase)
- ANIA_04492 (proteasome regulatory particle lid subunit RPN11)
- ANIA_01921 (protein pexK)
- pex6 (AAA family ATPase peroxin 6)
- ANIA_01309 (uncharacterized protein)
- ANIA_04579 (uncharacterized protein)
- pex14 (putative peroxisomal membrane anchor protein (Pex14))
- ANIA_07677 (PEX28-32 family peroxisomal membrane protein)
- ANIA_03375 (DnaJ domain protein)
- pex20 (protein pex20)
- ANIA_07256 (uncharacterized protein)
- ANIA_10691 (putative dynamin GTPase)
- fis1
- pex13 (peroxin PEX13)
- pex19 (putative peroxisomal membrane protein receptor Pex19)
- ANIA_06258 (peroxisomal membrane protein PEX14)
- AN0122

GO term: peroxisome organization
A process that is carried out at the cellular level which results in the assembly, arrangement of constituent parts, or disassembly of a peroxisome. A peroxisome is a small, membrane-bounded organelle that uses dioxygen (O2) to oxidize organic molecules.
Identifier: GO:0007031
Synonyms: peroxisome organisation
Parent terms: is a organelle organization
Child terms with annotated genes: peroxisome fission (12); ER-dependent peroxisome organization (2); peroxisome inheritance (2); protein localization to peroxisome (15)
